Phenotype: Snail-like ilia
Species: Homo sapiens
Database: Human Phenotype Ontology gene annotations
Description: The ilia is round and hypoplastic with a very flat acetabular roof and a very unusual medial projection of bone that is said to resemble the head of a snail. Figure 4 of PMID:3799723 illustrates this feature.
Identifier: HP:0031026
Synonyms: Snail-like pelvis; Snail-shaped ilia
Parent terms: is a Abnormal ilium morphology

Genes with this phenotype in their diseases (1):
- SLC35D1 (solute carrier family 35 member D1): schneckenbecken dysplasia (OMIM:269250, 2/2)
